Mob1b
Mus musculus, miEAA, miRTarBase mature

microRNAs (2):
mmu-miR-26a-5p, mmu-miR-3071-5p
